# Sufentanil citrate

Organism: Homo sapiens
Source: DSigDB
Evidence: approved drug, ChEMBL activity

Targets (2):
- KDM4A (lysine demethylase 4A): Potency 50118.7 nM
- PLIN1 (perilipin 1): IC50 2092.0 nM
